Pathway: 2-Ketoglutarate Dehydrogenase Complex Deficiency
Species: Mus musculus
Database: PathWhiz, Enrichment Map gene sets
Identifier: PW000525
Note: members projected from human orthologs

Genes (21):
Aco2, Cs, Dhtkd1, Dlat, Dld, Dlst, Fh1, Idh3a, Idh3b, Idh3g, Mdh1, Mpc1, Pcx, Pdha1, Pdhb, Sdha, Sdhb, Sdhc, Sdhd, Suclg1, Suclg2
